# premature ovarian failure 19

Organism: Homo sapiens
Source: GenCC gene-disease validity submissions

Genes (1):
- HSF2BP (heat shock transcription factor 2 binding protein): limited (autosomal recessive, Labcorp Genetics (formerly Invitae)) PMID:32845237; strong (autosomal recessive, PanelApp Australia) PMID:32845237 PMID:35174157

Identifier: MONDO:0030985
